Organism: Danio rerio
Source: Alliance of Genome Resources curated wild-type expression
Aspect: zebrafish anatomy

Genes expressed here (7):
- dact3a (dishevelled binding antagonist of beta catenin 3a): (Pharyngula:Prim-25, RNA in situ) PMID:25266145; (Segmentation:14-19 somites, RNA in situ) PMID:25266145
- dact3b (dishevelled binding antagonist of beta catenin 3b): (Hatching:Long-pec, RNA in situ) PMID:25266145
- fignl1 (fidgetin like 1): (Hatching:Long-pec, immunohistochemistry) PMID:29535193
- gata2b (GATA binding protein 2b): (Pharyngula:Prim-5, RNA in situ) PMID:25758220; (Segmentation:20-25 somites, RNA in situ) PMID:25758220; 1 more
- nhsl1b (NHS-like 1b): (Pharyngula:Prim-5, RNA in situ) PMID:21693519
- prickle1b (prickle homolog 1b): (Pharyngula:Prim-5, RNA in situ) PMID:30721665
- tbx20 (T-box transcription factor 20): (Pharyngula:Prim-15, RNA in situ) PMID:25476803; (Segmentation:14-19 somites, RNA in situ) PMID:27940156

Structure: branchiomotor neuron
Cranial motor neuron which innervates muscles derived from the branchial (pharyngeal) arches.
Identifier: ZFA:0005731
Synonyms: branchi motor neuron; special visceral motor neuron
Parent terms: is a cranial motor neuron
